Organism: Mus musculus
Source: miEAA, GO Annotations indirect mature

microRNAs (1):
- mmu-miR-181a-5p

microRNA set: ganglioside GM2 binding (GO:1905574)
